Organism: Homo sapiens
Source: GenCC gene-disease validity submissions

Genes (1):
- BRCA1 (BRCA1 DNA repair associated): definitive (autosomal dominant, Ambry Genetics); strong (autosomal dominant, Genomics England PanelApp); strong (autosomal dominant, Labcorp Genetics (formerly Invitae)) PMID:7907678 PMID:8460634

Disease: breast-ovarian cancer, familial, susceptibility to, 1
Identifier: MONDO:0011450
